Periorbital ecchymosis with tarsal plate sparing
Homo sapiens, Human Phenotype Ontology gene annotations

Subcutaneous bleeding with a diameter greater than 1 cm (ecchymosis). The bleeding does not extend into the tarsal plate (the comparatively thick, elongated plates of dense connective tissue within the eyelid) due to an anatomic structure called the orbital septum, which limits extravasation of blood beyond the tarsal plate.

Identifier: HP:0025553
Synonyms: Raccoon eyes
Parent terms: is a Abnormality of the periorbital region

Genes with this phenotype in their diseases (6):
- PHOX2B (paired like homeobox 2B): Neuroblastoma (ORPHA:635, very rare)
- HACE1 (HECT domain and ankyrin repeat containing E3 ubiquitin protein ligase 1): Neuroblastoma (ORPHA:635, very rare)
- LMO1 (LIM domain only 1): Neuroblastoma (ORPHA:635, very rare)
- MYCN (MYCN proto-oncogene, bHLH transcription factor): Neuroblastoma (ORPHA:635, very rare)
- LIN28B (lin-28 RNA binding posttranscriptional regulator B): Neuroblastoma (ORPHA:635, very rare)
- ALK (ALK receptor tyrosine kinase): Neuroblastoma (ORPHA:635, very rare)
